# regulation of cellular response to heat

Organism: Sus scrofa
Source: Gene Ontology annotations
Aspect: biological process
Evidence codes: IEA electronic annotation

Any process that modulates the frequency, rate or extent of cellular response to heat.

Genes annotated directly (2):
- CHORDC1 (cysteine and histidine rich domain containing 1): involved in, IEA
- HSF1 (heat shock transcription factor 1): involved in, IEA

Further genes annotated to more specific terms (1):
IER5

Identifier: GO:1900034
Synonyms: regulation of cellular response to heat stress
Parent terms: is a regulation of cellular response to stress
Regulates: regulates cellular response to heat
Child terms with annotated genes: positive regulation of cellular response to heat (1)
